PAX9 (paired box 9)
Homo sapiens, ChEA3 tissue library, lymphatic

Content: genes co-expressed with the factor in samples of this tissue

Co-expressed genes (300):
RP6-24A23.6, FAM238B, CALML3, VIPR2, OR10R2, LAT, IGLL1, MAPK15, RP11-404O13.4, RP11-402P6.9, TRBV27, OR10R3P, OR7E106P, CXorf49, CXorf49B, OR10G2, TRBV11-3, SPINK7, NFATC3, RP11-403F21.4, TRAV8-3, ANKFN1, TRBV11-1, TRAJ53, TRAJ54,
PRSS3P3, MAZ, RP11-794P6.2, ANXA8L1, FAM25A, LDC1P, GJB4, LCT, ANTXRLP1, NKX2-1, AC092573.2, RP11-157F24.1, TRAV8-5, AGAP13P, KLF17P2, LMO7, MED28P7, RPL29P23, RP11-100G15.10, RP11-402P6.13, ACSM5P1, IGHVII-44-2, MUC22, RP11-294C11.3, GREP1,
RP11-645C24.4, SFTA3, MS4A15, AC007389.1, FGF10, RP3-370M22.8, RP11-1396O13.1, AC090958.5, FOXE1, KCNE5, CLCA4, AC243587.1, HMGN2P5, RNASE7, BLID, RP11-613H2.1, ENPP7P3, RP11-248C1.3, RHOXF1P1, KRT13, ZNRF1, ANKRD62P1, TG, IGHV3-35, TRDJ2,
LGALS17A, RP13-16H11.9, HMGN2P28, MCRIP2P1, ENPP7P14, OVOL1, RP11-466F5.6, AC003958.1, KRT41P, IRX1, RP11-1221G12.2, CCL27, OR1R1, GAS2L1P2, KRTAP5-11, HAO2, OR3A3, PPP2R2D, LY6L, ADIPOQ, LMO7DN, BCORP1, RP5-875O13.6, OR5E1P, ANTXRL,
DEFA10P, AC131097.4, CTD-2104P17.1, RP11-551L14.8, FAM25BP, GALNT7, TRAJ42, PADI6, CDX1, FAM86HP, RP11-119F19.4, RP11-451G4.2, KRT84, ENPP7P7, UBE2Q2P11, PGAM2, LIAT1, ATP6AP1L, DEFT1P2, CCDC33, ZNF337, PRSS3, CPHL1P, IDSP1, C20orf204,
RP11-69A21.2, RP11-192I24.1, HCG9P5, LY6D, RP11-301M17.1, RP11-392E22.9, RP11-204M4.2, RP11-15B24.3, ANKRD20A7P, RP11-643G16.4, DUXAP6, CTD-2545G14.7, MLLT11, ZNF512, RP11-508N22.9, FAM86FP, GPR61, OFD1P6Y, BMP8A, RP11-274B21.12, RP11-81A22.5, AC007228.8, NLRP3P1, CHFR, H1-12P,
PTH, PRIM2, IQSEC3, AC007365.4, LRRC77P, AL450992.6, RP11-747H12.3, ENPP7P2, CA3, ADAM6, RP11-986G18.3, RGPD3, RP11-141C7.5, RP5-1065J22.4, CYP4F32P, CTC-281F24.5, AC005042.3, GKN3P, VENTXP6, MYH7, SUZ12P1, HMGN2P36, MYB, IL36RN, ANOS2P,
TTC36, STARD5, RP4-533D7.3, KIZ, ERLEC1P1, CYP4F35P, FGF11, SPDYE18, RPL7P42, RIOX1, SSUH2, KIF28P, XXBAC-B33L19.15, RP11-157L3.6, CHST4, OR2A4, AC092835.2, ANKRD18A, KRT6B, ZNF839, RP11-206L10.8, TUBA1B, PTP4A1P6, SLCO5A1, RPSAP41,
MYCN, BRWD1P2, NCBP2L, CCDC179, PAGE2B, WEE2, HMGN2P30, TRAJ18, RP11-346J10.2, MKRN3, ECEL1P2, HMGB3P20, MYOM3, HAUS5, GUSBP8, ABTB3, AC006116.20, AP002884.2, ODF2, RP11-475I24.9, RP11-96L14.8, TEX21P, FAM238A, SPDYE15, AOX2P,
RP11-815J4.6, CYP4F23P, KLC2, WASHC2FP, RP11-885B4.2, TDH, CFAP99, SVIL2P, AP000304.12, C1QTNF3-AMACR, ZFTA, RP11-193F5.4, CCDC183, NUMA1, AGAP7P, RP11-89K11.1, HLA-J, RP11-15H20.8, CTC-344H19.6, XKR4, CT62, ENPP7P1, FIGNL2, STPG4, ZNF154,
TRPM5, MIPEPP3, RP1-302G2.5, OR1D3P, CDR1, ZNF718, AC130709.1, AC093063.2, NEURL4, CDIPTOSP, KRT128P, GLUD1P6, CCNF, RP1-73A14.1, TMEM61, SHQ1, OR52V1P, RP11-106M3.2, KCNJ4, H1-10, PGBD4P3, DNAJB13, CEP164P1, FUT4, TRIM26BP,
MUC3A, OR7E126P, FADD, RP13-726E6.2, ENPP7P4, TRBV7-2, TMEM265, RP11-303G3.6, CTD-2313N18.7, HNRNPA1P5, TSGA10IP, TRAC, HNRNPCP2, CHMP4A, BMS1P2, SCN3A, CYP2U1, TMEM139, C1QTNF9, CROCCP2, ZNF550, RP11-98J23.2, RP11-218E15.1, SPRR3, CRNN
